spermine transport
Candida tropicalis MYA-3404, Gene Ontology annotations

The directed movement of spermine, N,N-bis(3-aminopropyl)-1,4-diaminobutane, a polyamine formed by the transfer of a propylamine group from decarboxylated S-adenosylmethionine to spermidine, into, out of or within a cell, or between cells, by means of some agent such as a transporter or pore.

Identifier: GO:0000296
Parent terms: is a polyamine transport
Aspect: biological process
Evidence codes: IEA electronic annotation

Genes annotated directly (1):
- TPO3 (spermine transporter): acts upstream of or within, IEA
